Organism: Homo sapiens
Source: Enrichr library Rummagene kinases
Set type: gene sets mined from supplementary tables of open-access papers
Resource: https://rummagene.com/

Genes (46):
SPINT2, DKK2, BMX, PLXNA4, BMP6, POU4F1, SRPX, NRG1, CPE, PROCR, SLPI, STC1, LEPR, ITLN2, TNFAIP3, C1R, NUAK1, C1S, LTBP4, OGN, BMP4, ELN, CP, HHIP, FBLIM1,
ITLN1, ICAM1, NDRG4, TMEM120A, CDH11, EFEMP1, HSPH1, BGN, HMCN1, SULF1, PLCXD3, MRC2, COL8A1, PTGIS, PCDH7, C2CD4B, F5, GJA5, OMD, EDN1, GDF7

Set: PMC9662277-AD-13-6-1939-s.pdf-29-INSR INSR
Study: PMC9662277
